Set: rRNA processing (GO:0006364)
Species: Caenorhabditis elegans
Database: WormEnrichr library GO Biological Process AutoRIF Predicted zscore
Set type: genes predicted for the term from their co-expression with genes already linked to it

Genes (200):
mes-1 tbx-36 cdk-7 picc-1 ZK973.1 marc-3 spr-2 F55H2.7 dut-1 Y50D4C.6 inx-22 Y62F5A.12 F07H5.10 atx-3 mcm-10 Y49F6C.8 puf-5 ced-2 wbp-11 gln-6 C01G5.5 ZC53.1 T12G3.6 swah-1 F58B3.6
F14H3.4 T04H1.5 ztf-8 mes-4 C16C8.16 F26A1.1 brf-1 R02D3.8 nyn-2 dhhc-3 pigc-1 cpna-3 C04B4.2 usp-46 H31G24.3 Y37E11AL.3 Y52E8A.2 mig-5 W06B4.1 F42A9.8 fbxa-215 C16C8.12 set-24 tbp-1 ess-2
T24D1.2 mel-26 tdpt-1 wdr-5.3 pie-1 gld-3 ssup-72 csn-5 mre-11 bath-2 suds-3 blos-9 cyb-2.2 C50E3.5 sgo-1 gon-4 Y51H7C.7 haps-1 zif-1 zhit-2 rpb-3 dscc-1 swsn-2.2 eri-1 bath-30
T04A8.8 pig-1 R11D1.1 F18A1.7 T22D1.5 cdk-1 zhp-4 pos-1 pmlr-1 skr-17 cyn-10 egc-1 F48A11.4 tcab-1 plk-1 pup-2 Y54G9A.5 mex-6 C08H9.16 lem-4 bath-29 spn-4 Y106G6H.6 nasp-2 T09B9.1
puf-6 jhdm-1 pid-3 sun-1 usip-1 dhs-1 unc-59 fbxa-206 meg-3 ztf-28 oops-1 mys-1 C08F8.3 F26G1.1 Y119C1A.1 Y24F12A.1 C16C8.4 F28F8.9 slx-1 rde-4 cyb-2.1 F14D7.2 F40G12.11 cmt-1 drsh-1
B0205.9 C27D8.4 ztf-1 F14H3.5 aly-2 meg-1 F10E9.3 rad-51 gyg-2 chl-1 let-49 gna-2 D1007.8 ubxn-4 hop-1 wdr-4 dsb-2 ucp-4 C50B6.3 trcs-1 W03C9.2 C13G5.2 snpc-4 ooc-3 rcor-1
eelo-1 air-1 ska-1 snpc-1.2 C06A5.8 mex-5 C17E7.9 F31B9.3 Y66D12A.7 daf-18 wee-1.3 F41G3.6 mrg-1 Y48G8AL.7 orc-4 pgap-1 Y54F10AM.11 ran-1 fsn-1 gtf-2H3 paxt-1 exos-3 sna-2 K09E3.7 com-1
gras-1 T26A5.6 ced-9 phf-30 meg-2 ima-1 psf-3 ari-1.4 nse-1 Y95D11A.3 fbxa-170 oma-2 lin-54 eco-1 gon-14 zyg-11 aap-1 har-2 gfl-1 Y54G2A.12 F54D10.7 tost-1 F44E2.7 ekl-5 tipn-1
